Set: TG(20:0/20:5(5Z,8Z,11Z,14Z,17Z)/20:4(8Z,11Z,14Z,17Z))
Species: Homo sapiens
Database: Harmonizome dataset HMDB Metabolites of Enzymes
Link: http://www.hmdb.ca/metabolites/HMDB46174
Set type: metabolite
Association: protein-metabolite associations by manual literature curation
Measurement: association by literature curation

Genes (34):
APOA1 APOA4 APOA5 APOB APOC3 APOE CD36 CEL CES1 CETP CPT1A CPT1B CPT2 DGAT1 DGAT2 LIPA LIPC LIPE LIPF LIPG LPL MGLL MOGAT1 MOGAT2 MOGAT3
MTTP P4HB PLB1 PNLIP PNLIPRP1 PNLIPRP2 PNPLA3 PNPLA4 SLC27A1
